Organism: Homo sapiens
Source: TFLink, small-scale evidence

Targets (40):
- ABCA2 (ATP binding cassette subfamily A member 2): chromatin immunoprecipitation assay, inferred by curator [GTRD, ORegAnno, ReMap]; PMID 22951020, 29126285, 27924024, 26578589
- ANG (angiogenin): chromatin immunoprecipitation assay, inferred by curator [GTRD, ORegAnno, PAZAR, ReMap, TRRUST]; PMID 29126285, 24659782, 26578589, 18971253, 27924024, 29087512
- APP (amyloid beta precursor protein): chromatin immunoprecipitation assay, inferred by curator [GTRD, ORegAnno, PAZAR, ReMap, TRRUST]; PMID 29126285, 9407128, 26578589, 18971253, 27924024, 29087512 and 1 more
- ARLN (allregulin): chromatin immunoprecipitation assay, inferred by curator [GTRD, ORegAnno]; PMID 22951020, 26578589, 27924024
- ASAP2 (ArfGAP with SH3 domain, ankyrin repeat and PH domain 2): chromatin immunoprecipitation assay, inferred by curator [GTRD, ORegAnno, PAZAR, ReMap, TRRUST]; PMID 29126285, 26578589, 18971253, 27924024, 29087512, 23999061
- ATXN7 (ataxin 7): chromatin immunoprecipitation assay, inferred by curator [GTRD, ORegAnno, PAZAR, ReMap, TRRUST]; PMID 29126285, 26578589, 21689595, 18971253, 27924024, 29087512
- BBC3 (BCL2 binding component 3): chromatin immunoprecipitation assay, inferred by curator [GTRD, ORegAnno, PAZAR, TRRUST]; PMID 26578589, 18971253, 27924024, 20818159, 29087512
- BCL6 (BCL6 transcription repressor): chromatin immunoprecipitation assay, inferred by curator [GTRD, ORegAnno, PAZAR, ReMap, TRRUST]; PMID 29126285, 20733034, 26578589, 18971253, 27924024, 29087512
- BRCA1 (BRCA1 DNA repair associated): chromatin immunoprecipitation assay, inferred by curator [GTRD, ReMap, TRRUST]; PMID 29126285, 24725430, 19466541, 27924024, 29087512
- C1R (complement C1r): chromatin immunoprecipitation assay, inferred by curator [GTRD, ORegAnno, ReMap]; PMID 22951020, 29126285, 27924024, 26578589
- CCND1 (cyclin D1): chromatin immunoprecipitation assay, inferred by curator [GTRD, ORegAnno, PAZAR, ReMap, TRRUST]; PMID 29126285, 26578589, 18971253, 27924024, 18625744, 29087512
- CELSR3 (cadherin EGF LAG seven-pass G-type receptor 3): chromatin immunoprecipitation assay, inferred by curator [GTRD, ORegAnno, PAZAR, ReMap, TRRUST]; PMID 29126285, 25113559, 26578589, 18971253, 27924024, 29087512
- CFTR (CF transmembrane conductance regulator): DNase I footprinting, chromatin immunoprecipitation assay, electrophoretic mobility shift assay, inferred by curator [GTRD, HTRI, ORegAnno, PAZAR]; PMID 19129223, 26578589, 18971253, 27924024, 22900683
- CIDEB (cell death inducing DFFA like effector b): chromatin immunoprecipitation assay, inferred by curator [GTRD, ORegAnno, ReMap]; PMID 22951020, 29126285, 27924024, 26578589
- CRYAA (crystallin alpha A): inferred by curator [ORegAnno]; PMID 22951020, 26578589
- CSF2 (colony stimulating factor 2): chromatin immunoprecipitation assay, inferred by curator [GTRD, ORegAnno, PAZAR, ReMap, TRRUST]; PMID 29126285, 26578589, 19158269, 18971253, 27924024, 29087512
- DMPK (DM1 protein kinase): chromatin immunoprecipitation assay, inferred by curator [GTRD, ORegAnno, PAZAR, ReMap, TRRUST]; PMID 11479593, 29126285, 26578589, 18971253, 27924024, 29087512
- DYNLL1 (dynein light chain LC8-type 1): chromatin immunoprecipitation assay, inferred by curator [GTRD, ORegAnno, ReMap]; PMID 22951020, 29126285, 27924024, 26578589
- ETNK2 (ethanolamine kinase 2): chromatin immunoprecipitation assay, inferred by curator [GTRD, ORegAnno, PAZAR, ReMap, TRRUST]; PMID 29126285, 26578589, 18971253, 27924024, 29087512, 18632798
- FGF17 (fibroblast growth factor 17): chromatin immunoprecipitation assay, inferred by curator [GTRD, ORegAnno, ReMap]; PMID 22951020, 29126285, 27924024, 26578589
- HCFC1R1 (host cell factor C1 regulator 1): chromatin immunoprecipitation assay, inferred by curator [GTRD, ReMap, TRRUST]; PMID 29126285, 29087512, 22187427, 27924024
- IGF2 (insulin like growth factor 2): chromatin immunoprecipitation assay, inferred by curator [GTRD, HTRI, ORegAnno, PAZAR, ReMap, TRRUST]; PMID 24725430, 29126285, 12960026, 26578589, 18458536, 20966046 and 5 more
- IPO13 (importin 13): chromatin immunoprecipitation assay, inferred by curator [GTRD, ORegAnno, PAZAR, ReMap, TRRUST]; PMID 29126285, 26578589, 23620300, 18971253, 27924024, 29087512
- IRAK2 (interleukin 1 receptor associated kinase 2): chromatin immunoprecipitation assay, inferred by curator [GTRD, ORegAnno, PAZAR, ReMap, TRRUST]; PMID 15670593, 29126285, 26578589, 18971253, 27924024, 29087512
- L1CAM (L1 cell adhesion molecule): chromatin immunoprecipitation assay, inferred by curator [GTRD, ORegAnno, ReMap]; PMID 22951020, 29126285, 27924024, 26578589
- LPCAT3 (lysophosphatidylcholine acyltransferase 3): chromatin immunoprecipitation assay, inferred by curator [GTRD, ORegAnno, ReMap]; PMID 22951020, 29126285, 27924024, 26578589
- MYC (MYC proto-oncogene, bHLH transcription factor): chromatin immunoprecipitation assay, inferred by curator [FANTOM4_via_DoRothEA, GTRD, ORegAnno, PAZAR, ReMap, TRRUST]; PMID 8649389, 24725430, 29126285, 12524457, 12032779, 9591631 and 6 more
- NANOG (Nanog homeobox): chromatin immunoprecipitation assay, inferred by curator [GTRD, TRRUST]; PMID 22879976, 29087512, 27924024
- NF1 (neurofibromin 1): chromatin immunoprecipitation assay, inferred by curator [GTRD, ORegAnno, PAZAR, ReMap, TRRUST]; PMID 21111075, 29126285, 26578589, 18971253, 27924024, 29087512
- PAX6 (paired box 6): chromatin immunoprecipitation assay, inferred by curator [GTRD, ReMap, TRRUST]; PMID 29126285, 16723452, 15096508, 27924024, 17122106, 29087512
- PBXIP1 (PBX homeobox interacting protein 1): chromatin immunoprecipitation assay, inferred by curator [GTRD, ORegAnno, PAZAR, ReMap, TRRUST]; PMID 29126285, 26578589, 18971253, 27924024, 29087512, 22187427
- PTPRG (protein tyrosine phosphatase receptor type G): chromatin immunoprecipitation assay, inferred by curator [GTRD, ORegAnno, PAZAR, ReMap, TRRUST]; PMID 29126285, 26578589, 21150880, 18971253, 27924024, 29087512
- RAD21 (RAD21 cohesin complex component): chromatin immunoprecipitation assay, inferred by curator [GTRD, ORegAnno, PAZAR, ReMap, TRRUST]; PMID 29126285, 19826084, 26578589, 18971253, 27924024, 29087512
- RARRES1 (retinoic acid receptor responder 1): chromatin immunoprecipitation assay, inferred by curator [GTRD, ORegAnno, PAZAR, ReMap, TRRUST]; PMID 22615834, 29126285, 26578589, 18971253, 27924024, 29087512
- RBL2 (RB transcriptional corepressor like 2): chromatin immunoprecipitation assay, inferred by curator [GTRD, ORegAnno, PAZAR, ReMap, TRRUST]; PMID 21325284, 29126285, 26578589, 18971253, 27924024, 29087512
- SIX5 (SIX homeobox 5): chromatin immunoprecipitation assay, inferred by curator [GTRD, ORegAnno, PAZAR, ReMap, TRRUST]; PMID 11479593, 29126285, 26578589, 18971253, 27924024, 29087512
- SLC6A4 (solute carrier family 6 member 4): chromatin immunoprecipitation assay, inferred by curator [GTRD, ORegAnno, PAZAR, ReMap, TRRUST]; PMID 21309950, 17360901, 29126285, 26578589, 18971253, 27924024 and 3 more
- TERT (telomerase reverse transcriptase): chromatin immunoprecipitation assay, electrophoretic mobility shift assay, inferred by curator [GTRD, HTRI, ReMap, TRRUST]; PMID 29126285, 19914212, 29087512, 27924024, 17267411, 16326864 and 1 more
- UGT1A9 (UDP glucuronosyltransferase family 1 member A9): chromatin immunoprecipitation assay, inferred by curator [GTRD, ORegAnno, ReMap]; PMID 22951020, 29126285, 27924024, 26578589
- WT1 (WT1 transcription factor): chromatin immunoprecipitation assay, inferred by curator [GTRD, ORegAnno, PAZAR, ReMap, TRRUST]; PMID 29126285, 26578589, 24534946, 18971253, 27924024, 29087512

Transcription factor: CTCF (CCCTC-binding factor)
